Kinase: FGR (FGR proto-oncogene, Src family tyrosine kinase)
Organism: Homo sapiens
Source: KEA3, PhosD.All library
Content: substrates predicted by PhosD

Predicted substrates (866):
ABI1, ABL1, ABL2, ACIN1, ACTN1, ACTN2, ACVR1, ACVR1B, ADAP1, ADAP2, AFAP1L1, AHR, AIRE, AJUBA, AKAP17A, AKT1, ALK, ALYREF, AMPH, ANKRD11, ANKRD28, ANKZF1, APBB1, AR, ARAF,
ARHGAP26, ARHGAP32, ARHGAP9, ARHGEF11, ARHGEF2, ARHGEF7, ARNT, ARNT2, ARR3, ARRB1, ARRB2, ASAP1, ASAP2, ASAP3, ASB2, ASB3, ASCC1, ASCC2, ASCC3, ATM, ATR, AURKA, AURKB, AXL, BARD1,
BCAR1, BCL3, BCR, BHLHE41, BIN1, BIRC6, BLK, BLM, BLNK, BMAL1, BMI1, BMX, BRAF, BRCA1, BRD4, BRD7, BRD8, BSPRY, BTK, BTRC, BUB1, CALU, CAMK2B, CAMK2D, CAMKK1,
CAPN1, CAPN2, CASKIN1, CASS4, CBL, CBLB, CBLC, CBLL1, CCAR1, CD19, CD2AP, CD33, CD3E, CD4, CD79A, CD79B, CD8A, CDC40, CDK1, CDK11A, CDK12, CDK14, CDK16, CDK2, CDK4,
CDK6, CDK9, CDKL2, CDKN2A, CHD3, CHD4, CHD8, CHD9, CHEK1, CHEK2, CHUK, CIAO1, CIB1, CILK1, CIRBP, CLK1, CLOCK, CNTFR, CNTN2, COL14A1, COP1, COPS2, COPS3, CORO1A, CORO1B,
CORO1C, CPSF6, CPSF7, CREBBP, CRIP2, CRK, CRKL, CSF1R, CSK, CSNK1A1, CSNK1E, CSNK2A1, CSNK2A2, CTTN, CTTNBP2, CUL1, CUL2, CUL3, CUL4A, CUL4B, CUL5, CXXC1, DAB1, DAB2, DAG1,
DAPK1, DAZ1, DAZ4, DBNL, DCAF7, DCC, DCUN1D1, DDB1, DDX1, DDX17, DDX21, DDX24, DDX39A, DDX3X, DDX41, DDX5, DDX54, DDX6, DEF6, DHX15, DHX16, DHX38, DHX9, DICER1, DIDO1,
DMWD, DNM1, DNM2, DOCK1, DOCK3, DOCK4, DOK1, DOK4, DTX1, DVL1, DVL2, DVL3, DYRK1A, DYRK1B, DYRK2, E2F1, ECT2, EDC4, EED, EEF2K, EFS, EGFR, EIF2AK2, EIF3A, EIF3B,
EIF3E, EIF3G, EIF3I, EIF3M, EIF4A1, EIF4A3, EIF4B, ELAVL1, ELF4, ELK1, ELK4, ELMO2, ELP2, ENAH, ENO1, EP300, EPAS1, EPB41L2, EPB41L3, EPHA2, EPHA3, EPHA8, EPHB1, EPHB2, EPHB3,
EPOR, EPS15, EPS8L2, ERBB2, ERBB3, ERBB4, ERF, ERG, ESR1, ESR2, ESRRB, ETS1, ETS2, EZR, F13A1, FBXW4, FBXW8, FCGR1A, FCGR2B, FCGR2C, FCGR3A, FCRL3, FER, FGD1, FGD6,
FGFR1, FGFR2, FGR, FHL1, FHL2, FHL3, FLG, FLI1, FLNA, FLNB, FLNC, FLT1, FLT3, FMR1, FN1, FNBP1, FOXO3, FRS2, FUBP3, FUS, FXR1, FYB1, FYN, GAB1, GAB2,
GAS7, GATA1, GATA2, GATA3, GATA4, GHR, GIT1, GRAP, GRAP2, GRB10, GRB2, GRB7, GRK5, GRWD1, GSK3A, GSK3B, GTF2E1, GTF2F1, H1-1, H1-10, H1-2, HAND2, HCFC1, HCFC2, HCK,
HCLS1, HDAC6, HDLBP, HES1, HES6, HIF1A, HIPK3, HNF4A, HNRNPA0, HNRNPA1, HNRNPA2B1, HNRNPC, HNRNPD, HNRNPDL, HNRNPF, HNRNPH1, HNRNPH2, HNRNPK, HNRNPL, HNRNPM, HNRNPR, HSF1, HSF4, HTATSF1, ICAM1,
ID4, IFNAR1, IGF1R, IGSF8, IKBKE, IL7R, ING1, INPP5D, INPPL1, INSR, IRF1, IRF2, IRF8, IRS1, IRS2, IRS4, ITK, ITSN1, ITSN2, JAK1, JAK2, JAK3, KANK1, KANK2, KCNH2,
KCNIP3, KCNJ3, KDM1A, KDM2A, KDM4B, KDR, KHDRBS1, KHDRBS2, KHDRBS3, KIF1A, KIT, KMT2A, KMT2B, KMT2C, KMT2D, KSR1, KSR2, L1CAM, LARP1, LARP7, LASP1, LATS1, LATS2, LCK, LCP2,
LIFR, LLGL1, LONRF3, LPXN, LRIG1, LRRK1, LRRK2, LRSAM1, LTK, LYN, MAP2K1, MAP2K2, MAP2K4, MAP2K5, MAP3K1, MAP3K10, MAP3K11, MAP3K14, MAP3K3, MAP3K5, MAP3K7, MAP4K1, MAP4K5, MAPK1, MAPK10,
MAPK12, MAPK14, MAPK3, MAPK4, MAPK7, MAPK8, MAPK8IP3, MAPK9, MAPKAPK2, MAPKAPK5, MARK1, MARK2, MARK3, MARK4, MATR3, MAX, MDM4, MED16, MEF2C, MEF2D, MET, METAP2, MEX3B, MEX3C, MEX3D,
MICAL1, MID1, MITF, MKNK1, MKNK2, MKRN3, MNAT1, MST1R, MTPN, MYC, MYCN, MYLK, MYO1E, MYOD1, MYOG, N4BP2, NCK1, NCK2, NCKIPSD, NCOA1, NCOA2, NCOA3, NEBL, NEDD9, NEK1,
NEK2, NEO1, NFASC, NFKB1, NFKB2, NFKBIA, NFKBIB, NFX1, NOMO2, NOTCH1, NOTCH3, NOXA1, NPAS2, NPM1, NPM3, NR0B2, NR1H2, NR1H3, NR1H4, NR1I2, NR1I3, NR2E3, NR2F1, NR2F2, NR2F6,
NR3C1, NR3C2, NR4A1, NR4A2, NR5A1, NR5A2, NSD1, NSD2, NTRK1, NTRK3, NUCLEOLIN, NUP153, NUP50, NXF1, OSBP, OSBPL1A, OSTF1, PA2G4, PABPC1, PACSIN1, PACSIN2, PACSIN3, PAFAH1B1, PAK1, PAK2,
PAN2, PASK, PAX5, PAX7, PAX8, PCBP1, PCBP2, PCBP4, PCGF3, PCGF5, PDGFRA, PDGFRB, PDLIM4, PDPK1, PEAK1, PECAM1, PGR, PHF14, PHLDA3, PIAS3, PIAS4, PIK3C2B, PIK3CA, PIK3CB, PIK3CD,
PIK3R1, PIK3R2, PIK3R3, PLCB1, PLCG1, PLEKHO1, PLK1, PLK3, PLRG1, PML, PNO1, POLDIP3, POLR2J, PPARA, PPARD, PPARG, PPARGC1A, PPFIA1, PPFIA4, PPFIBP2, PPIE, PPIL4, PPP1R16A, PRICKLE3, PRKAA1,
PRKAA2, PRKACA, PRKACB, PRKCA, PRKCD, PRKCE, PRKCI, PRKCQ, PRKCZ, PRKD2, PRKDC, PRMT2, PRP4K, PRPF19, PRPF4, PSMC3IP, PSMD12, PTBP1, PTBP2, PTK2, PTK2B, PTK6, PTPN11, PTPN13, PTPN14,
PTPN3, PTPN4, PTPN6, PTPRB, PTPRG, PTPRJ, PTPRK, PTPRO, PXN, PYGO2, QKI, RAD23B, RAD54L2, RAF1, RAG1, RALY, RAPSN, RARA, RARB, RARG, RASA1, RBBP4, RBBP5, RBBP6, RBFOX1,
RBFOX2, RBM10, RBM14, RBM17, RBM22, RBM23, RBM33, RBM39, RBM4, RBM41, RBM42, RBM7, RBM8A, RBMX, RBMY1F, RBPMS, RBSN, RCHY1, RECQL5, REL, RELA, RELB, REPS1, REPS2, RERE,
RET, RGS7, RIMS1, RIMS2, RIN3, RIOK1, RIOK2, RIPK1, RIPK2, RNF11, RNF111, RNF138, RNF141, RNF146, RNF181, RNF2, RNF7, RNF8, RNPS1, ROBO4, ROCK2, RORA, RPA2, RPH3A, RPH3AL,
RPS24, RPS3, RPS6KA1, RPS6KA2, RPS6KA3, RPS6KA4, RPS6KA6, RPS6KB1, RPS6KC1, RPTOR, RRP9, RSF1, RUNX1, RUNX2, RXRA, RXRG, RYBP, RYK, S100A10, S100A11, SAFB, SAMSN1, SBK1, SCAF11, SCYL2,
SETD1A, SETD1B, SF1, SF3B3, SFN, SFPQ, SH2B2, SH2B3, SH2D1A, SH2D3C, SH2D4A, SH3BP2, SH3GL1, SH3GL2, SH3GL3, SH3KBP1, SH3PXD2A, SHANK2, SHANK3, SHB, SHC1, SLA, SLA2, SLAMF6, SLIRP,
SMARCA2, SMARCA4, SMARCAD1, SMARCC2, SMARCD3, SMG1, SNCAIP, SNRNP200, SNRNP40, SNRNP70, SNRPA, SNX18, SOCS1, SOCS2, SORBS1, SORBS2, SORBS3, SOS1, SOS2, SPATS2L, SPEN, SPI1, SPIB, SPTA1, SPTAN1,
SPTBN1, SQSTM1, SRC, SRCAP, SREBF1, SREBF2, SREK1, SRF, SRPK1, SRPK2, SRPK3, SRSF1, SRSF10, SRSF11, SRSF2, SRSF3, SRSF4, SRSF5, SRSF6, SRSF7, SRSF9, SSB, STAC, STAP2, STAT1,
STAT3, STAT5A, STAT5B, STAT6, STK11, STK38, STK38L, STUB1, SUPT6H, SYK, SYNCRIP, SYNGAP1, TAB2, TAF1, TAF3, TAL1, TARDBP, TBK1, TBL1X, TBL1XR1, TCF3, TDP2, TEK, TES, TFCP2,
TGFB1I1, THRA, THRB, TIAL1, TJP1, TLN1, TNIK, TNK2, TNKS2, TNS3, TNS4, TP53, TP53BP2, TP63, TP73, TRA2A, TRA2B, TRAF2, TRAF4, TRAF5, TRAF6, TRIM21, TRIM24, TRIM28, TRIM29,
TRIM32, TRIM33, TRIM39, TRIM46, TRIM55, TRIM63, TRIM72, TRIM8, TRIOBP, TRIP10, TRIP6, TRPV1, TRRAP, TTC3, TTN, TYK2, U2AF1, U2AF2, UBAC1, UBASH3A, UBASH3B, UBQLN4, UNC5C, UPF3A, UPF3B,
USF1, USF2, USP24, UTP18, UTRN, VASP, VAV1, VAV2, VAV3, VCAM1, VDR, WAS, WASL, WDHD1, WDR17, WDR20, WDR26, WDR44, WDR48, WDR5, WDR55, WDR77, WDR82, WDR83, WEE1,
WNK1, WRN, YAF2, YES1, YWHAB, YWHAE, YWHAG, YWHAH, YWHAQ, YWHAZ, ZAP70, ZDHHC17, ZNF423, ZRANB2, ZRSR2, ZYX
